# FOXD4L1 (forkhead box D4 like 1)

Organism: Homo sapiens
Source: ChEA3 tissue library, all tissues
Content: genes co-expressed with the factor in samples of this tissue

Co-expressed genes (300):
PPP4R3C, RP11-834C11.12, RP11-149F8.3, SNX18P25, SNX18P10, EIF4EP5, CEACAMP3, RP11-561N12.5, GXYLT1P5, FZR1, ACP4, GRK1, TESK2, ZNF446, WFIKKN1, RNF225, MSLNL, RECQL4, OR6L2P, DNASE1L2, CIMAP1A, FOXD4L4, DUX4L19, GGCX, TIGD5,
P2RY11, HOXC5, RTEL1-TNFRSF6B, PEX39, LENEP, MAP3K12, ZNF276, FOXD4, FSCN2, CSNK1D, DMPK, MYL6P2, SOHLH1, E4F1, CTB-60B18.10, ZNF79, MCCD1, RABL6, TAS1R3, B3GALT4, GPR179, RCE1, NTN3, AJM1, RXFP4,
LRRC24, SPSB2, AC004980.7, KAZALD1, SPMIP9, PHB1P8, RP11-548K12.1, BEST1, TRIM41, GRID2IP, DNAAF8, JMJD8, ARHGDIA, SLFNL1, TMEM120B, CIMAP1B, EME2, AC013470.8, IFFO1, RAB11FIP3, FOXD4L3, COX20, ZNF324, TMEM184A, GXYLT1P4,
ACBD4, MFSD12, RNF224, HSD17B1P1, AP000350.10, CTU2, FREY1, KRT8P29, TLE1P1, REXO1L2P, CDRT15P14, DND1P1, ST3GAL2, IGHV1OR15-1, RP11-294C11.4, RPL23P4, HEXIM1, MSH4, FBXO47, GSTT1, SPHK2, ZNF72BP, RP11-160C18.2, RP11-69H7.2, RP11-430C1.2,
CGB7, GGA3, ANTKMT, AC008427.2, HAGHL, BRICD5, MC1R, RP11-175B9.2, MRPL49, PCDHGA3, TMC5, SIGLEC16, RAB26, PTGER1, CFAP410, KRT87P, CICP16, SLC38A11, SLC9A5, RP11-551L14.7, CTD-2521M24.13, GOLGA8G, PAQR4, MCRIP2, CIMIP2C,
SLC27A1, CBFA2T2, MLST8, P2RX2, DND1, SLC34A3, IL17C, CD79B, CACTIN, ADGRF3, SLC33A2, ZNF646, PRR25, MRNIP, AC006014.8, TEX2, SURF6, MMP26, AL132640.1, SLC35B2, ANGPTL8, AC016753.1, PRSS53, PRSS36, ACTL11P,
RRP7A, PGAM1P2, CA15P1, IGKJ1, MPI, ZNF629, RP11-51L5.2, DNAH17, CASTOR2, ZNF814, FDPSP8, TMPRSS9, ZSWIM4, ANP32AP1, AC108479.2, CHRND, CIAO3, TEDC2, RP1-200G19.1, QRFP, METRN, ENPP7P1, RP5-935K16.2, CSPG4P11, FBXL9P,
CEP295NL, GLI4, LZTR1, KBTBD4, INPP5E, RP11-533F5.2, ZNHIT2, SOAT2, C11orf91, C8orf82, PGPEP1L, ARFGAP2, TLCD1, MS4A4E, DUS1L, SLFN11, ITGB1BP2, MZF1, DOHH, SEPTIN14P19, GLIS2, SLC25A10, FKBP6, MROH2A, SLC2A6,
CCDC57, ZBTB12, CDT1, RP11-152F13.13, MST1, CHRNG, FRMD7, AC073072.1, STKLD1, FOXN1, TPM3P1, RP11-196I18.3, SLAMF6, DRC9, UFSP1, RTEL1, LRFN4, FN3KRP, AC005488.11, PHOX2A, USP17L6P, RP5-882O7.4, HAUS5, RPL15P4, KLB,
NUDT17, SENP3-EIF4A1, RAB23, NQO2, RNF7P1, BEST2, RNPS1P1, TELO2, GIPC3, AVPR2, HSD17B1, MED16, TOR1B, PLEKHG6, ZNF831, IGKV4-1, CTC-470C15.1, SAMD11, FAM131A, RP4-816N1.8, MAPK15, AC019097.7, NFKBIL1, C1orf105, RP11-22B23.2,
NKPD1, SPATA2L, PANO1, HCFC1R1, AMH, CCDC24, GMPPB, TBL3, C6orf136, SETD4, HNRNPLP2, C20orf204, MANEA, SFXN2, TRIM52, DUX4L28, SNX18P12, IGHV4-55, EIF3LP1, EMG1, FPGS, RP11-216N14.5, PNOC, PTOV1, CCDC25,
ZNF740, PLCH2, AC064850.4, HNRNPA1P37, ENPP7, TSSK5P, SKAP1, ASB6, RP11-676M6.1, VSTM5, SPIRE2, RNF40, CSPG4P10, MEIOB, PGP, CRCP, TLE1, RHOF, EHMT1, PPP1R26P1, SIRT4, CRTC3, TLCD3A, DIAPH2, LCN10
